SDHB
Homo sapiens, miEAA, NPInter precursor

microRNAs (4):
- hsa-mir-122
- hsa-mir-24-1
- hsa-mir-320a
- hsa-mir-421
